# very-long-chain enoyl-CoA reductase activity

Organism: Danio rerio
Source: Gene Ontology annotations
Aspect: molecular function
Evidence codes: IBA biological aspect of ancestor; IEA electronic annotation

Catalysis of the reaction: a very-long-chain 2,3-saturated fatty acyl-CoA + NADP+ = a very-long-chain (2E)-enoyl-CoA + H+ + NADPH. This reaction is the fourth (reduction) step of the four-step fatty acid elongation cycle in the endoplasmic reticulum that extends fatty acids of C-16 or longer with an additional 2-C unit.

Genes annotated directly (3):
- tecra (trans-2,3-enoyl-CoA reductase a): enables, IEA
- tecrb (trans-2,3-enoyl-CoA reductase b): enables, IEA; IBA
- tecrl2a (trans-2,3-enoyl-CoA reductase-like 2a): enables, IEA; IBA

Identifier: GO:0102758
Parent terms: is a oxidoreductase activity, acting on the CH-CH group of donors, NAD or NADP as acceptor
